PMC8449529-peerj-09-12171-s004.xlsx-Bonome Ovarian UP-Up-regulated Genes In Bonome Ovarian From The Oncomine Database
Homo sapiens, Enrichr library Rummagene signatures

Study: PMC8449529
Set type: gene sets mined from supplementary tables of open-access papers
Resource: https://rummagene.com/

Labelled up (212):
EIF5AL1, COPG1, LSR, CCNE1, PRKDC, PTTG1, FOLR1, SLC39A4, HSPD1, UBE2S, MMP11, LSM4, ABHD11, SIVA1, SUB1, COMP, COL6A2, ZFP36L1, PKM, BIRC5, TNNT1, NOTCH3, ACTB, CDK1, PTTG2,
UBE2C, RHOB, RACGAP1, SOX9, PAX8, CDC42BPB, ATP5MC3, CDK16, CKS1B, CLU, TUBA1C, NT5DC2, TTK, TUBB, TAGLN, TPX2, SNRPE, MRPS12, CLDN7, COL1A1, H2AX, HYOU1, ATP5PD, FXYD3, CLDN4,
LCN2, RGCC, MMP7, IGFBP2, CNOT3, LYPD1, S100A11, ARF5, MT1X, RFXANK, MT2A, RPL38, ASS1, PRSS8, APOE, GANAB, S100A13, ZYX, BANF1, IFI27L2, SLC52A2, NDUFB7, TUBA1B, MTHFD2, INTS3,
YWHAE, MECOM, BGN, COX7B, ISG15, H2AC19, IFI27, GALNT6, TUBA4A, RBBP4, SCGB2A2, ATP2A2, S100A1, FKBP8, ADRM1, GINS1, CLDN10, HSF1, ACTN1, TRIM28, CKS2, EIF4G1, PRMT1, UQCRQ, GLDC,
PNN, COPE, CP, RGS1, SST, NEK2, PTTG3P, JUNB, JUND, TRIP13, BIK, BCL2L2, MAL, KRT17, ACTN4, CLDN3, COL18A1, BBLN, EPCAM, GRINA, EPHX1, ARID1A, INHBB, RPN1, PCLAF,
KLHDC3, JUP, STIP1, CDKN2A, SOX17, RPL37A, MUC1, CD74, PFN1, INAVA, ZNF593, YWHAZ, LAMP1, SLC4A5, PDLIM7, DDA1, NUCB1, VCAN, KDELR1, MAZ, SORT1, EIF5A, SETSIP, SPON1, THBS1,
SCGB2A1, KLK6, HMGA1, COL4A1, BTG3, S100A4, DEFB1, P4HB, PEA15, ELOB, RPS7, FOSB, CD24, IFI27L1, SLC52A1, NDUFV2, FASN, BOLA2B, VTCN1, AGRN, JPT1, SLC75A1, FLNA, H1-2, TAGLN2,
S100A2, ELF3, WFDC2, H2AC18, S100A6, PRKCSH, TOP2A, ADGRG1, GSTP1, SET, BCAM, POLR2I, PUF60, CXCR4, CLPTM1, TMED2, ENO1, CALR, IDH2, CDC20, PPDPF, FOXM1, HSPG2, HGS, SYNGR2,
COL4A2, PFKP, CRABP2, RPL37AP8, KLK8, UCP2, MFAP2, BOLA2, VWA1, MDK, MRPL2, CRIP2
